Organism: Bos taurus
Source: Gene Ontology annotations
Aspect: biological process
Evidence codes: IBA biological aspect of ancestor; IEA electronic annotation; ISS sequence or structural similarity

Genes annotated directly (5):
- MYC (MYC proto-oncogene, bHLH transcription factor): involved in, ISS
- BAX (BCL2 associated X, apoptosis regulator): involved in, ISS
- IFI6 (interferon alpha inducible protein 6): involved in, ISS; IBA
- MLLT11 (MLLT11 transcription factor 7 cofactor): involved in, ISS; IEA
- CLU (clusterin): involved in, ISS

Genes annotated directly: involved in, IEA (11):
BAK1 BBC3 CASP3 CASP9 CDKN1A COA8 DIABLO HTRA2 LAPTM5 NOL3 PMAIP1

Genes annotated directly: involved in, IBA (5):
LGALS12, NLRP1, IFI27L2, PYCARD, ISG12(B)

Further genes annotated to more specific terms (65):
A0A3Q1LRT3, A0AAA9S9T4, ARL6IP5, ATF2, ATF4, ATM, BAG6, BCL2, BCL2A1, BCL2L10, BCL2L2, BRSK2, CASP6, CDIP1, CEBPB, CHEK2, CRIP1, CYP1B1, DAB2IP, DAXX, DDIT3, DDIT4, DDX5, DYRK2, E2F1,
EP300, ERN2, ERO1A, F1MV39, FHIT, FNIP2, GSK3B, GSKIP, HIC1, HINT1, HIPK1, HIPK2, IKBKE, ITPR1, JMY, MAP3K5, PDK1, PDK2, PHLDA3, PML, POU4F1, PPP1R13B, PRKDC, QRICH1, RNF186,
RRP8, SELENOK, SFN, SIRT1, SNW1, STK11, STK24, TMEM238L, TOPORS, TP53, TP53BP2, TP63, TRIB3, UACA, ZNF622

GO term: intrinsic apoptotic signaling pathway
The series of molecular signals in which an intracellular signal is conveyed to trigger the apoptotic death of a cell. The pathway starts with reception of an intracellular signal (e.g. DNA damage, endoplasmic reticulum stress, oxidative stress etc.), and ends when the execution phase of apoptosis is triggered. The intrinsic apoptotic signaling pathway is crucially regulated by permeabilization of the mitochondrial outer membrane (MOMP).
Identifier: GO:0097193
Synonyms: intrinsic apoptotic pathway; intrinsic apoptotic signalling pathway; mitochondrial-mediated apoptotic pathway
Parent terms: is a intracellular signal transduction; is a apoptotic signaling pathway
Child terms with annotated genes: intrinsic apoptotic signaling pathway in response to osmotic stress (1); intrinsic apoptotic signaling pathway in response to DNA damage (33); intrinsic apoptotic signaling pathway in response to oxidative stress (9); intrinsic apoptotic signaling pathway in response to endoplasmic reticulum stress (19); intrinsic apoptotic signaling pathway by p53 class mediator (26); intrinsic apoptotic signaling pathway in response to hypoxia (1)
